Therapeutic Target Database, clinical trial target

Drugs by highest clinical status
Phase 1: AMG 794

Function: Plays a major role in tight junction-specific obliteration of the intercellular space. {ECO:0000250}.; (Microbial infection) Acts as a receptor for hepatitis C virus (HCV) entry into hepatic cells. {ECO:0000269|PubMed:17804490, ECO:0000269|PubMed:20375010}.
Synonyms: Skullin
Gene: CLDN6
Target: Claudin-6 (CLDN6)
